Organism: Mus musculus
Source: CellMarker 2.0
Tissue: Pancreatic islet
Condition: normal

Marker genes (14):
- Ccl4 (C-C motif chemokine ligand 4): experiment (PMID 34115115)
- Ccl5 (C-C motif chemokine ligand 5): experiment (PMID 34115115)
- Ccr7 (C-C motif chemokine receptor 7): experiment (PMID 32251514, 34115115)
- Cd3e (CD3 antigen, epsilon polypeptide): reported as CD3; experiment (PMID 31740819, 34115115)
- Cd4 (CD4 antigen): experiment (PMID 34115115)
- Cd8a (CD8 subunit alpha): experiment (PMID 34115115)
- Foxp3 (forkhead box P3): experiment (PMID 32251514, 34115115)
- Gzma (granzyme A): experiment (PMID 34115115)
- Ikzf2 (IKAROS family zinc finger 2): experiment (PMID 32251514)
- Lag3 (lymphocyte-activation gene 3): experiment (PMID 34115115)
- Lef1 (lymphoid enhancer binding factor 1): experiment (PMID 32251514)
- Pdcd1 (programmed cell death 1): experiment (PMID 32251514, 34115115)
- Rorc (RAR-related orphan receptor gamma): experiment (PMID 34115115)
- Tigit (T cell immunoreceptor with Ig and ITIM domains): experiment (PMID 34115115)

Cell type: T cell, Pancreatic islet
Cell Ontology: CL:0000084
Papers: Fast, sensitive, and accurate integration of single cell data with Harmony. Nature methods 2019 (PMID 31740819) | Single-cell RNA sequencing of murine islets shows high cellular complexity at all stages of autoimmune diabetes. The Journal of experimental medicine 2020 (PMID 32251514) | A human mutation in STAT3 promotes type 1 diabetes through a defect in CD8+ T cell tolerance. The Journal of experimental medicine 2021 (PMID 34115115)
